# tyrosinemia

Organism: Xenopus tropicalis
Source: Alliance of Genome Resources disease annotations
Evidence codes: IEA electronic annotation

An amino acid metabolic disorder that involves impaired break down of the amino acid tyrosine.

Associated genes (1):
- tat (tyrosine aminotransferase): implicated via orthology, IEA based on TAT (Hsa)

Further genes annotated to more specific terms (2):
- fah (fumarylacetoacetate hydrolase (fumarylacetoacetase))
- hpd (4-hydroxyphenylpyruvate dioxygenase)

Identifier: DOID:9275
Synonyms: FAH deficiency; fumarylacetoacetase deficiencies; fumarylacetoacetase deficiency; fumarylacetoacetase deficiency disease; fumarylacetoacetase deficiency diseases; Hereditary Tyrosinemia
Parent terms: is a Metabolic Brain Diseases, Inborn; is a amino acid metabolic disorder
Child terms with annotated genes: tyrosinemia type II (1); tyrosinemia type I (1); tyrosinemia type III (1); hawkinsinuria (1)
